Organism: Homo sapiens
Source: DisGeNET, all sources
Class: Finding

Score 0.1 to 0.3 (13):
FBN1, LTBP2, NDP, PIGL, RAB18, PGAP2, PIGV, ADAMTS10, PIGO, PIGY, PGAP3, ATOH7, PIGW

Disease: Shallow anterior chamber of eye
UMLS: C0423276
